peptide antigen assembly with MHC class I protein complex (GO:0002502)
Homo sapiens, miEAA, GO Annotations indirect mature

microRNAs (168):
hsa-miR-4706, hsa-miR-515-5p, hsa-miR-4774-3p, hsa-miR-6785-5p, hsa-miR-203a-3p, hsa-miR-412-3p, hsa-miR-1908-5p, hsa-miR-875-3p, hsa-miR-519d-5p, hsa-miR-4668-5p, hsa-miR-1266-5p, hsa-miR-6842-5p, hsa-miR-6756-5p, hsa-miR-3134, hsa-miR-6742-3p, hsa-miR-342-3p, hsa-miR-6870-5p, hsa-miR-637, hsa-miR-6825-5p, hsa-miR-4723-5p, hsa-miR-4472, hsa-miR-4428, hsa-miR-4763-3p, hsa-miR-129-5p, hsa-miR-18a-3p,
hsa-miR-4525, hsa-miR-608, hsa-miR-4728-5p, hsa-miR-3646, hsa-miR-1292-3p, hsa-miR-1237-5p, hsa-miR-7111-5p, hsa-miR-6889-5p, hsa-miR-6775-3p, hsa-miR-330-5p, hsa-miR-301a-5p, hsa-miR-4653-5p, hsa-miR-149-3p, hsa-miR-6124, hsa-miR-665, hsa-miR-1248, hsa-miR-5698, hsa-miR-663a, hsa-miR-6499-3p, hsa-miR-6782-5p, hsa-miR-16-5p, hsa-miR-92a-2-5p, hsa-miR-5194, hsa-miR-320a-3p, hsa-miR-4740-3p,
hsa-miR-7-5p, hsa-miR-4533, hsa-miR-876-5p, hsa-miR-6878-5p, hsa-miR-146a-3p, hsa-miR-6846-5p, hsa-miR-3167, hsa-miR-5581-5p, hsa-miR-6876-5p, hsa-miR-765, hsa-miR-6721-5p, hsa-miR-6738-5p, hsa-miR-6771-3p, hsa-miR-6077, hsa-miR-646, hsa-miR-4778-3p, hsa-miR-6838-3p, hsa-miR-5681a, hsa-miR-561-3p, hsa-miR-1343-3p, hsa-miR-328-3p, hsa-miR-8082, hsa-miR-1291, hsa-miR-4327, hsa-miR-148a-3p,
hsa-miR-1290, hsa-miR-4693-3p, hsa-miR-4502, hsa-miR-625-5p, hsa-miR-149-5p, hsa-miR-1207-5p, hsa-miR-6731-5p, hsa-miR-597-3p, hsa-miR-6848-5p, hsa-miR-4447, hsa-miR-3662, hsa-miR-3152-5p, hsa-miR-5192, hsa-miR-3148, hsa-miR-1246, hsa-miR-1910-5p, hsa-miR-124-3p, hsa-miR-6851-3p, hsa-miR-1-3p, hsa-miR-31-5p, hsa-miR-6783-3p, hsa-miR-1321, hsa-miR-338-3p, hsa-miR-3175, hsa-miR-4273,
hsa-miR-1909-3p, hsa-miR-5010-5p, hsa-miR-6849-3p, hsa-miR-6722-3p, hsa-miR-1275, hsa-miR-6716-3p, hsa-miR-4697-5p, hsa-miR-100-5p, hsa-miR-3179, hsa-miR-4518, hsa-miR-7154-3p, hsa-miR-4749-5p, hsa-miR-4537, hsa-miR-148a-5p, hsa-miR-744-5p, hsa-miR-6837-5p, hsa-miR-519e-5p, hsa-miR-516a-5p, hsa-miR-7847-3p, hsa-miR-4530, hsa-miR-8085, hsa-miR-4685-5p, hsa-miR-486-3p, hsa-miR-7110-5p, hsa-miR-4739,
hsa-miR-6883-5p, hsa-miR-524-5p, hsa-miR-6787-5p, hsa-miR-520d-5p, hsa-miR-4651, hsa-miR-4488, hsa-miR-2278, hsa-miR-6752-5p, hsa-miR-3921, hsa-miR-1253, hsa-miR-6783-5p, hsa-miR-5586-5p, hsa-miR-4779, hsa-miR-4476, hsa-miR-324-3p, hsa-miR-4665-5p, hsa-miR-122-5p, hsa-miR-1252-3p, hsa-miR-301b-5p, hsa-miR-5197-3p, hsa-miR-494-3p, hsa-miR-6732-5p, hsa-miR-6852-5p, hsa-miR-5690, hsa-miR-6766-5p,
hsa-miR-4468, hsa-miR-1245b-3p, hsa-miR-3141, hsa-miR-216a-5p, hsa-miR-4534, hsa-miR-1225-3p, hsa-miR-766-5p, hsa-miR-423-3p, hsa-miR-30a-5p, hsa-miR-939-3p, hsa-miR-4756-5p, hsa-miR-3664-3p, hsa-miR-6777-5p, hsa-miR-1298-5p, hsa-miR-1914-3p, hsa-miR-4297, hsa-miR-3116, hsa-miR-6894-5p
